Tet2 (tet methylcytosine dioxygenase 2) (part 2 of 4)
Mus musculus, TFLink, small- and large-scale evidence

Targets, continued:
Rarg Lingo1 Cyb5r2 Plekha6 Rbm12 Ran Zranb3 Tektl1 Riox1 Nrbf2 Gtpbp2 Dmac2l Yes1 Mrpl17 Grb2 2010109A12Rik Ptpn7 Schip1 Pdia2 Frs3 Troap Mettl21a Mbtd1 Rbm48 Ubxn11
Ube2b Trim30b Ercc6l2 Ube2d3 Nxph1 Nxt2 Otx1 Gpld1 Zfp110 Csnk1d Xpnpep3 Rhd Zswim6 Exo1 Serpina1e Cript Il20ra Asrgl1 Sun2 Or10a3b Agr3 Slc36a1 Bbs1 Pard3b Ilrun
Sac3d1 Pcdhgc4 Rgs9bp Phax Glmp Or4k35 Uba6 Tbcd Rnf215 Coq6 Usp5 Gabpb2 Ttc41 Arap1 Stx17 Ube2m Pclaf Prss27 Fnbp1l Vgf Mgmt Fzd8 Gm14401 Romo1 Mthfd2l
Adamtsl3 Nxn Prodh2 Eef1akmt2 Idua Rnf40 Xab2 Ppil4 Klhl33 Tmem170 Trib3 Dnaaf10 Gmds Cert1 Foxo1 Nppc Tcf7l2 Sbno2 Tlr2 Parm1 Eef1akmt4 Dhx30 Cdca8 Itpa Atp6v1g2
Sox14 Irx6 Trim11 Pigl Pstpip1 Pstk Ergic2 Pwp1 Dtx3l Mcm2 Gpr18 Gm5150 Tnfsf8 Tmem53 Rps6kb2 Akr1a1 Slc39a1 B4galt7 Svil Gls Dennd1a Csrnp3 Adpgk Fkbp10 Frs2
Tfe3 Ndufs8 Ccdc191 Fut10 Tcirg1 Actr1b Slc41a3 Zfp579 Tmem165 Nfia Plekhm2 Efna5 Rgs8 Tsr2 Sae1 Igf2 Mterf3 Tespa1 Otulin Yap1 Pla2g15 Herc4 Rack1 Prkg2 Kif24
Smyd4 Pdk3 Ephb6 Myrf Crybg3 Ralb Krtcap3 Intu Cnot1 Kif21a B4galnt4 Mrpl54 Tmtc1 Adamtsl4 Ahsa1 Paip2b Zfpm2 Foxred2 Capn3 Phc2 Ubn1 Tceal9 Asb7 Cripto Rab6a
Ugp2 Rfx7 Mme Tmem120b Clec7a Smim12 Igsf3 Tlr4 Fam171a1 Cndp2 Casr Kdm1b Smarcd2 Thyn1 Plcl2 Arhgap9 Ube2e3 Tlk1 Ncaph2 Emp2 Eloc Slc19a2 Mfsd2b Cd86 Larp4b
Slc25a28 Dcp1b Ly6g5c Hs3st5 Angptl2 Bnip2 Tdp2 Ccl25 Tll2 Txndc9 Rpl34 Ddx50 Zfp988 Pfkfb4 Hdhd3 Scfd1 Myo1g Dusp8 Sptlc1 Robo2 Dhodh Utp3 Mcts2 Ascc1 Meis1
Nol7 Pip4p2 Pitx3 Emsy Gm10720 Cpeb3 Itpripl2 Kdm5c Rhot2 Foxj1 H2ac13 Zfp458 P2rx3 Rnaseh2b Nek4 Trio Trappc10 Pdcd5 Itfg2 Ankrd13c Ube2ql1 Myo5c Bag1 Gata3un Rdm1
Nt5el Trim67 Vat1 Asb13 Gm14326 Mettl5 Pdzrn3 Plpp4 Nipal3 Engase Ubap1 Cacna1g Six4 Slit2 Prkci Numbl Kpna3 Max Fchsd1 Rrp36 Adam30 Hhat Ubxn6 Mief1 Tmem168
Col5a3 Mmp9 Cnst Cenpf Atp8b2 Alg1 Tor1aip2 Arhgef38 Ldlrad4 Dixdc1 Ltv1 Iffo1 Nnmt Mepce Mlxip Ndufaf3 Wars1 Lyzl6 Tmem64 Cdca7 Ncoa7 Tet3 Mapda Eya2 Cox8c
Ugcg Mettl18 Gamt Ruvbl1 Pak1 Pigo Cbln2 Neurog1 Slc18a3 Slc72a1 Zfp664 Usp18 Snx22 Egln2 Fgfrl1 Fbxw9 Myh10 Vps11 Slc7a11 Tnrc6c Rac1 Chst13 Trip4 Rhbdd2 Paxx
Zdhhc5 Astl Gphr Ago3 Hsbp1 Gabpb1 Dtx3 Fgfr1op2 Rora Anxa11 Tulp4 Sap30l Ccl27a Tomm20 Snrpe Scarb2 Amdhd2 Scube3 Adrb2 Ppib St7l Nucb1 Dglucy Tbx20 Serpinb9
Scyl2 Dyrk2 Or8g19 Fkbp3 Chaf1b Bbs5 Mal2 Lrrc24 Tmem203 Sult2b1 Pdpr Naa12 Socs5 Lsm14a Malsu1 Ell2 Rhbg Nab2 Megf10 Immt Cep63 Dnttip2 Rpgr Dlk1 Acot7
Ttc13 Cep44 Unc119b Etfbkmt Flot2 Rexo2 Prrt1 Zfp617 Dhx36 Coasy Zfp428 Prss16 Ccdc88a Dmwd Zdhhc20 Epb41l5 Sowahc Ndufb3 Htra3 Rpl10a Dusp14 Xpa Dock11 Ltk Fgr
Gcfc2 Olfm1 B3galnt2 Pld6 Gm15557 Unc119 Ppp4c Emp1 Mmgt2 Cdkl3 Ap3s2 Or52j3 Ngly1 Lmx1a Trim58 Cenatac Mbd5 Plpp5 Rrn3 Mthfd2 Tmem186 Tspo Zfp7 Stx2 Nploc4
Prdm15 Ptk2 Cmss1 Mrps14 Dipk2a Dis3l2 Pfn1 Map9 Amigo3 Glmn Xdh Mettl25 Ddi2 Depdc1a Suco Ppp2r5e Ell Trmt44 Mrps11 Trpc4ap Psmc3 Vmn2r95 E2f3 Dhx38 Edn1
Tsn Abcc6 Gart Zfp532 Slc30a7 Yjefn3 Hira Eid2b Rpl35 Cenpn Lat2 Cse1l Naxe Cyb5r3 Chst12 Anapc11 Spag7 Fancm Elovl7 Ccdc192 Arhgap15 Srsf10 Tex10 Olig1 Nab1
Proser1 Hbq1a Sox4 Ms4a6d Arid4a Gstz1 Nup88 Or4c100 Wbp1 Ctdsp1 Pex11a Chmp1b2 Zfp69 Srsf11 Chmp4c Pold3 Phf5a Aloxe3 Rbm12b1 Krt86 Wdr89 Dock8 Tti1 Ubtd1 Ark2n
Csgalnact1 Plekhb1 Mms19 Plekhh3 Ppp1r42 Tmem63c Pygl Atxn2 Zfyve21 Tpp1 Gm26938 Slc25a16 Mobp Mpp7 Susd3 Arl2bp Etfrf1 Aebp2 Camkmt Rps3 Ap4m1 Dnmt3l Nr4a2 Hydin Decr1
Cntnap5c Zfp326 Ptrh1 Sppl3 Ints3 Dusp12 Sys1 Ehd3 B9d2 Tmem35b Gas2l3 Phldb1 Llgl1 Tox Adgra1 Slc6a15 Nudt16 Alg11 Ttll9 Entpd7 Capzb Slc26a6 Mkks Gstcd Limk1
Nars2 Plbd1 St8sia1 Adck2 Polr2m Asap1 Irgq Coq4 Eml1 Pla2g5 Taf12 Map4k2 Nup210 Tgfbr3 Golga5 Chd5 Kxd1 Spast Nptx1 Tlx3 Trnp1 Washc4 Fbxo44 Septin5 Fam222b
Celsr1 Coa8 Vcf1 Bloc1s6 Btg3 Onecut2 Chd3 Slc25a12 Kat2b Spry2 Gucd1 Psmb2 Zc3hc1 Dbndd2 Dab2ip Fam32a Mrpl58 Nkx3-1 Zfp655 Hhex Zfp1 Cept1 Slc12a6 Vegfc Lhfpl5
Oxct2b 1700109H08Rik Gm9949 Fam174b Epha5 Nt5e Mdm4 Cyp4f13 Ablim1 Eid1 Praf2 Cetn3 Gata3os Cdh7 Maml3 Ndufaf2 Pank2 Pacsin3 Lrpap1 Pnma8b Ccdc18 Fam219b Gm9925 Slc2a9 Rbbp9
Mfsd8 Kctd17 Smu1 Tmem131 Stag3 Tbc1d9b Klhl24 Or2i1 Adgrg3 Pip5k1a Khdc4 Hspd1 Ppp2cb Llph Rasgrp3 Gimap9 AY074887 Acvr2a Arf3 Folr1 Mast3 Fancg Tepsin Ranbp10 Spata13
Podxl2 Tkt Cdk11b Arl6ip1 Fbxo21 Zfr2 Ier3 Noa1 Utp4 Stac2 Rbbp7 Tpd52l1 Arhgap45 Zfp608 Inafm2 Hcn3 Alg9 Sbk2 Afdn Dand5 Syvn1 Sh3bgrl2 Tmc6 Dapp1 Mrpl46
Mblac2 Ints13 Hectd2 Abcc8 Bmerb1 Camkk1 Tcam1 Acsbg3 Kcnq5 Gprin2 Kif6 Psmc6 Map4k1 Patl2 Aamp Xxylt1 Cftr Rbm14 Wdr95 Fancc Bcr Champ1 Tut4 Kcne2 Cdk5rap2
Nmnat3 Itga8 P2rx1 Cdk2 Prr14 Cmtm8 Sh2b1 E2f7 Cpsf3 Arid3c Slc39a6 Bmp2k Daam2 Eme2 Tubb3 A930033H14Rik Mmd2 Dhfr Scnn1a Sh2d5 Zfp488 Nfyc Sp140l2 Gm9922 Ap1s3
Oas1g Morc3 Zfp87 Zmynd19 Phrf1 D1Pas1 Rhof Ankrd46 Cobll1 4930523C07Rik Paip1 Hebp1 Hjurp Angpt1 Acap2 Rsrc1 Icam2 Fbxl21 Mrpl22 Ext2 Tmem156 Sar1b Col4a4 Igfbpl1 Prkca
Ttc9 Lgi4 Ncald Pus3 Ddx1 Rab8a Npm3 Ice2 Pofut2 Mttp Exosc4 Cdk6 Cavin3 Adgra3 Slc1a5 Ypel5 Tssc4 Hhla1 Nabp1 Meox2 Als2 Egr4 Arf6 Gramd2b Ccn2
Hps6 Psmb4 Preb Tbl1xr1 Tpd52l2 Tap1 Slc35f1 Rce1 Mrps30 Arid1a Wac Pitpnm1 Ift70b Paqr5 Ccr1 Itprip Agrp Cdc42ep5 Mier1 Pja2 Slc25a5 Jmjd7 Tsnax Capza1 Sacs
Plau Jakmip3 Skp1 Gm10382 Myg1 Hsf4 Lrat Tbc1d2 Ndufab1 Wnt2b Klhl29 Cyb5d2 Tsen2 Raver1 Ddit4 Elovl6 Smox Dennd1c Taf6 Cisd2 Idi1 Tspan13 Cpt2 Paxip1 Nono
Dnajc28 Glb1 Vcan Fbxl16 Mtfr1 Slmap Stmn2 Osbpl11 Aasdhppt Hdgfl3 Htra1 Cfap119 Elavl1 Nlk Nxf2 Atpaf1 Mtx3 Ntpcr Cdh2 Spata2 Gnb1 Tnfrsf8 Phospho2 Ddx10 Sfrp2
Apol7a Ifngr1 Tmem140 Ncaph Rragc Eif3a Mrps24 Nat2 Ahcyl2 Ptchd1 Nceh1 Lactb Fzd1 Hes1 Dstyk Peli3 Tbc1d14 Tmem229a Amigo2 Tmem60 Runx3 Oxld1 Pgk1 Zfp101 Kin
Trim17 Psma8 Ffar4 Ecpas Rnps1 Esco1 Tmem184b Sp100 Ube2w Mvk Kif2b Scrn3 Itgav Pdzd2 Trim45 Rusc2 Cacul1 Tyms Dvl3 Tpcn1 Scarf2 Msh2 Tnfrsf13b Hnrnpl Nasp
Lrrk2 Fbxo46 Prkaa1 Gm5617 Ptprs Gins3 Aurkb Glt8d1 Vti1b Rpl28 Nes Pex19 Ptpn2 Ndufs1 Gdi2 Hivep2 Dctn3 Hoxb9 Akain1 Slbp Scp2 Hexb Herpud1 Rab28 Usp33
Cltb Myl10 Lrrc59 Ythdf1 Serf1 Dse Kctd5 Actn4 Rimkla Mturn Plekha7 Tmem41a Flrt3 Syt12 Ap5z1 Hspa12a Mtap Slc68a1 Zfp667 Cklf Sars2 Retreg3 Gsc Zfp493 Rap1gds1
Hmox1 Timcc Jmjd8 Trim8 Styk1 Tap2 Zfp365 Defb1 Ifi35 Zfp558 Rufy4 Fam193b Vps35l Reep4 Gpaa1 Farp2 Snx12 Vps29 Fam221a Spcs1 Mnmip1 Or14j7 Mcmbp Hspa13 Trat1
Flywch2 1110004F10Rik Prcd Mical2 Mrpl38 Ern1 Gpsm3 Ptpru Usp54 Twf2 Ebi3 Celf4 Etf1 Mrpl27 Zbtb38 Hcrtr1 Paxbp1 Opn3 Six2 Ubash3b Cmpk2 Ccnd2 Cpne8 Maskbp3 Spns2
Gdi1 Fgf3 Evc Saa3 Trav16d-dv11 Trav6-3 Hnrnpul1 Fbl Atp7b Tdpoz6 Mfhas1 B3gnt8 Gm5475 Haspin Cdkl1 Vwa3b Gspt1 Cep85 Slc7a8 Prdx1 Anxa2 Skic2 Zswim4 Fkbp1a Galnt14
Renbp Creb3l2 Golga4 Tdrkh Mex3d Bcl7c Cdhr4 Klrd1 F2rl1 Zfp462 Smpd2 Pfkm Itch Dusp6 Nhs Srsf4 Ypel1 Rbm11 Prrt3 Mesd Rmnd5a Vps35 Abi3 Pdcl2 Cidea
Ggn Prdm12 Irgm1 Actr3b Raph1 Rela Timm17b Mlycd Cep20 Coro6 Ctxn1 Smim10l2a Gipc3 Mylk3 Rbl1 Smim8 Mphosph10 Magoh Nadk Mfge8 Ago1 Zbtb5 Morf4l2 Rps24 F11r
Nod1 Pex5l Btnl9 Abhd18 Kit Pspc1 Cldn34c1 E2f4 Slc39a2 Czib Tmsb10 Hmbox1 Nt5c3b Tmed3 Zbtb8b Ang Csk Doc2a Gm3604 Zranb2 Thbs2 Svip Ccar2 Pitpnm2 Agfg2
Uhmk1 Atp5f1d Rfng Fzd10 Dst Oplah Rps19bp1 Ppp1r11 Mtmr11 Adap2 Nf1 Shisa2 Apeh Cops8 Dlec1 Elovl5 Mtfr2 Herc1 Mllt1 Son Dennd4b Sez6l2 Eef2 Zfp251 Itpripl1
Grik4 Pcbp1 Rictor Ctxn2 Ece1 Lhfpl7 Pnrc2 Sgf29 Ldb1 Cdk5r2 Eif3g Mmachc Zfp799 Lyrm4 Ccnb2 Fbxl2 Git2 Utp6 Gpc6 Bbx Odad4 Sir2l1 Sfn Mc5r Taf1a
Ak3 Armcx4 Cc2d1a Sec31b Stat5b Glipr1 Ptpn18 Chchd4 Timp2 Tor4a Fkbp4 Ube2g1 Fam219a Ano10 Necab1 Kcns3 Gpr35 Lnpep Jag2 Tmem201 Rragd Copa Pnisr Lrp6 Myo1e
Ccdc171 Tnfrsf21 Tspyl3 Nfu1 Arpp19 Tfam Zfp473 Angel1 Kcnu1 Lmbrd2 Poll Wtap Ppp1r13b Negr1 G2e3 Armc9 Ttl Wif1 Gtf2h4 Mrpl13 Fancl Slc71a2 Kcnip1 Fzd7 Rnf6
Zfp184 Bloc1s4 Ranbp1 Gm10392 Zbtb2 Ccna1 Mxd3 Laptm5 Rab3il1 Smpd5 Wnk2 Litaf Tmed10 Vangl2 Gdf7 Syt10 Six6 Nebl Kif3b Rtl6 Crhr2 Prkce Prkab1 Gm3625 Rasl10b
Btla Frg1 Igfbp7 Ccdc87 A430033K04Rik Lonrf1 Neurl3 Eef2kmt Castor2 Cstdc4 Fhod3 Sec11a Dnah8 Inpp5b Neu3 Med31 Dzank1 Kmt5b Ngdn Mlkl Axdnd1 Ggact Sdr42e1 Hyou1 Prpf4
Vrk2 Sod1 Pwp2 Trim7 Slc25a32 Slco5a1 Zer1 Coq8b Hnrnpr Lilra6 Fam234a Hnrnph2 Vav1 Dnai7 Or11g1 Nt5dc1 Fbxl12 Zfp512 Commd2 Adamts19 Acer3 Gsta4 Fancb Pip4p1 Dynlt1
Safb2 Ubtd2 Lgals9 Ugdh Snrpd1 Lsg1 Arl16 Eif4a2 Igsf6 Ptpn9 Egfr Trim56 Irf6 Grp Vma12 Gdpd5 Mtnd4l Slc47a2 Selenos Nme5 Sppl2b Rmi1 Il16 Txndc12 Scd1
Zbtb20 2410002F23Rik Ccdc146 Nkrf Trp73 Fbxo5 Hhipl2 Tmod3 Nek9 Insig1 Bmal1 Ptprg Smc1b Nynrin Prdm16 Abca8b Nfxl1 Polg Sbf2 Fam43a Ppp4r2 B3gnt9 Armc7 Slc25a53 Cacfd1
Atp5mj Parpbp Nupr2 Kcmf1 Cplx1 Sh2d3c Rps29 Il33 Rpl35a Hscb Cfap97d2 Klhl4 Dus1l Mapk15 Rap1gap Tmbim4 Kdsr Dennd3 Aqp5 Pitx1 Ankrd35 Fam216a Tada3 Mrgpra6 Slc9d1
Rps26 Cdc34 Usp10 Lrig1 Thoc3 Sh3gl2 Cbll1 Espl1 Tkfc Acbd7 A630001G21Rik Sarm1 Ddx42 Lca5 Fgd2 Agtpbp1 Rida Htr3a Pbx1 Pafah1b1 Plaur Rab3b Gm10719 Rhou Chchd2l2
Sumf1 Mylpf Erg Ctsg Zfp653 Stkld1 Pcdh1 Dad1 Slc29a4 Ttyh3 Dnajc8 A930004D18Rik Rell2 Cstf2 Nfil3 Zfp74 Gtf2i Gm15446 Epm2a Mpv17l2 Hsf1 Gstp2 Uqcrb Layn Bcorl1
Hspa4 Gramd2a Nuggc Tgfb1 Dpep2 Zfp560 Prkcd Lamtor2 Snf8 Fgfr1 Nfyb Pcyox1l Srrm1 Nat10 Erbin Prelid3b Atp6v0d1 Eif2s1 Mospd2 Pes1 Caprin1 Rnf34 Rabggta Mus81 Gata3
Rsph3a Trbj2-7 Ankrd16 Spc24 Gemin8 Gpr141 C8g Map4k3 Prn Srl Lrrc1 Arg2 Gpr160 Smurf1 Ipo11 Eif3e Mdp1 Capns1 Syp Cstb Pakap Psmd6 Emc3 Zfp24 Col12a1
Suds3 Rapgef3 Pigs Ly6k Ppp1cb Lin37 L3mbtl2 Dele1 Poc1a Prr14l Garnl3 D930020B18Rik Plk4 Krr1 Tubgcp3 Zfp385a Tubg2 Ro60 Hspa14 Gm10645 Glrx2 Abhd8 Sec23b Cand2 Sema5b
Mfsd1 Efna3 Zcchc24 Vps33a Mdm2 Clcf1 Gm20695 Enpp4 Aaas Hltf Fam89a Serinc4 Hist1h2ap Rgs16 Nr0b1 Tmem33 Sucla2 Lcp2 Cbln3 Madd Stxbp6 Hells Siva1 Gm3739 Arf1
Tlk2 Spta1 Trmt6 Dock7 Ap5m1 Wnt9a Cpxm2 Actr10 Pnlip Dnhd1 Tmigd3 Lipt2 Marveld3 Wdr41 Coq9 Rpl38 Kcng2 Osgin2 Alkbh8 Klhl8 Cfap299 Mrgprg Exoc1 Acot8 Acp3
Hnrnpk P2ry13 Foxp4 Elobl Atp2a3 Abca4 Mier2 Gtpbp8 Ints4 Fis1 Myo6 Chn2 Shmt1 Gck Ppp1r14a Mylk Phykpl Flot1 Lrrc73 Trmt1l Nfic Tpbg Zfp599 Fbxl8 Gchfr
Tep1 Selenoh Zfp998 Ppp1r9a Pygb Josd1 Aif1l Relt Bcl3 Gm7008 Pcdh10 Slc38a9 Cct5 Zfp583 Adamts8 Uba1 Camk2d Abtb3 Zfp36l1 Atxn7l3b Zfp704 Mgst3 Cdc20b Mtrr Adat3
Zfyve28 Rfx4 Dkk3 Srsf7 Pias1 Hivep3 Sufu Slc26a9 Pom121l2 Rec8 Cd47 Tmed5 Tnfsf13 Specc1l Ca14 Dcp1a Grpel2 Cenpo Ube2c Arhgap1 Cfap20dc Akr1c21 Lctl Nphs2 Cd24a
Wdr27 Trp53bp1 Usp6nl Rex2 Iftap Btbd6 Btbd19 Phpt1 Cipc Jaml Hspa4l Tars2 Adh5 Cacna2d1 Unc5cl Nckap1 Lratd2 Zfp661 Zfp882 Cr1l Ets2 Cpsf2 Gm38119 Duxf3 Las1l
Cops5 Manbal Top3b Foxf1 Ifitm3 Zfp771 Slc25a29 Cntnap5b Kbtbd4 Ndufa12 Pbdc1 Slc35a5 Cdk2ap2 Rhot1 Col18a1 Akr1e1 Wdr90 Ilf2 Plk5 P3h2 Cass4 Prkar1b Aig1 Ostc Orc6
Zpr1 Bcl6 Gm10717 Ca9 Sec23a Ppm1g Zhx1 Ttc39c Tm2d3 Gpc1 Ccdc15 Pdia3 Yae1d1 Mreg Ctnnd1 Gga1 Sftpb Tmem100 Rps20 Axl Rgl1 Coq2 Usp39 Tspan31 Prdm1
Dnmt1 Lrrc28 Mov10 Prrg4 Vps37b Pou4f1 Atp10a Smad9 Fpgt Grk6 Gm37240 Spidr Supv3l1 Ly6g5b Cyrib Cdt1 Chrna9 Hck Rps6ka4 Timeless Spice1 Rasgef1a Trp53rka Sdccag8 Eif2ak4
H2-DMb2 Prkag1 Umad1 Lias Rab1b Foxq1 Atf5 Adcyap1 Mtarc2 Exog Plcxd3 Tsku Asf1b Ccdc88b Notch1 Cd69 Zbtb9 Dnaja1 Spns3 Ppp5c Rpl3 Nsmce3 Slc9a7 Rangap1 Herc6
Ceacam1 Nop14 Endod1 Pdcl Ccdc186 Rab23 Zfp709 Atp5mc2 Asap2 Rps9 Lrrc57 Ap2a1 Cd52 Uvssa Gpnmb Enox2 E4f1 Clpp Slc47a1 Brwd3 Cdc42ep3 Clec2d Rps19 Hectd1 Or4c122
Tmpo Ptpn1 Cab39l Wdr11 Matn3 Evx1 Styxl1 Fahd1 Ids Mrtfa Mpv17 Sra1 Atp6v1c2 Gmnn Mrps7 Jam2 C030005K15Rik Selenok Mtmr6 Cybb H13 Trip6 Neil1 Sh2b3 Procr
Nup43 Gm13889 Cmtm4 Exd2 Rapgefl1 Nudt17 Capn8 Tardbp Lrrfip1 Kbtbd11 Actrt3 Xk Sec24d Ncapg2 Maneal Fam3c Yju2 Kcns2 Cd82 Ark2c Tra2a Hsdl2 Abca17 Mgat4b Nbdy
Mid1ip1 Atpaf2 Tnfaip6 Rps3a1 Gnl3l Slc17a1 Mettl25b Gab1 Acer2 Riox2 Ccdc180 Akr1c14 Ptger4 Tctn1 Sigirr Aacs Spr Extl2 Sspo Sbspon Ap4e1 Zbtb25 Arhgap11a Wdr20 Prdm4
Vsig10 Kif26a Bad Fcgr1 Acacb Tppp Large2 Srgap2 C130032M10Rik Pkp2 Tusc1 Kif20a Uso1 Lrp3 Rbfa Mrpl1 Klhl18 Pstpip2 Eif4ebp1 Cxcl1 Pex3 Zfp692 Slc26a2 Mib1 2310057M21Rik
Cmpk1 Atp6ap2 Midn Aatf Cdc37 Eif6 Sfxn4 Gm27021 Gm26620 Med28 Pnkp Sqle Ttll7 Zmynd8 Gm13547 Fbxl18 Rab42 Mtfmt Crygc Tspan7 Clcn2 Qki Rnpc3 Calcoco2 Osm
Lrrc3 Anp32a Pilrb2 Cds1 Gpr4 Yipf6 Slfn5 Slc44a5 Nudt18 Cdc25c Macrod2 Pigg Trim71 Dcaf7 Xiap Ddx23 Ddr1 Apobr Zfp459 Fcgr4 Prrc1 Pigk Mgrn1 Nupr1 Il1b
Ank1 Cxcr4 Atg10 Cpm Snd1 Sec61b Lrp10 Cpne5 Mtrf1l Limk2 Mboat2 Bckdhb Zdhhc13 Ttc16 Fgf2 Pag1 Fam221b Coa4 Coil Brip1 Tert Mob3c 1700086D15Rik Islr2 Ston2
Ajap1 Cox19 Ipo7 Crisp1 Setd1b Taf5l Rrp1 Ccl9 Acadvl Calhm2 Lrig3 Cat Map3k5 Eci2 Cebpe Tysnd1 Vps50 Sulf2 Pum2 Lhx4 Rpl22 Atp6v0a2 Med29 Zfp511 Atp13a3
Baiap3 Hilpda Irf8 Ccdc91 Mlh3 Tsfm Dclre1b Pcnt Fut9 Fndc3c1 Nudt2 Plin3 Pitx2 Arhgap26 Zfp970 Myo1c Cibar1 Tha1 Mtco2 Kcnd2 Abcg2 Stfa2l1 Slx4ip Orc1 Ppt2
Per1 Slc9c1 Msh4 Cnot9 Fbxw7 Endog Oaz1 Shank1 Spcs3 Nhlrc1 Pabpc1l Rsf1 Gapvd1 Eme1 Cnih3 Pomgnt2 Pcdhga1 Kif2c Rhobtb3 Amz2 Nop9 Eif4b Lyrm9 Gpsm2 Dmxl2
Vps53 Msrb1 Ift74 Polr3b Galnt17 Zswim9 Rnf20 Mrps18b Bcl9l Slc16a3 Bola3 Akap8 Mad1l1 Gpr3 Gpr12 Majin Cxxc1 Acp5 Brf1 Yeats2 Sdc4 Erg28 Sim1 Zfp362 Naa20
Mbip L3mbtl3 Gm10775 Coq7 Eloa Sgcb H1f2 Crocc Rpl22l1 Cd276 Hipk3 Xrra1 Spag5 Zfp93 Trabd Gm43738 Epb41l4b Actr3 Eef1a1 Polr2a Dmrtc2 Txnl4b Jazf1 Zfp41 4933424G06Rik
Pithd1 Pdlim7 Ccdc12 Cul5 Lta4h Spo11 Set Wdr12 Kptn Ogt Plekhb2 Orai3 Tppp3 Diaph2 Macroh2a1 Arpc3 Cdca4 Hs3st1 Garin5a Smim20 Frmd4b Tmem63a Gpr45 Tek Stk36
Dnajb2 Cnih4 Map1b Nudt16l1 Kcnk6 Rln3 Sult6b1 Dusp4 Surf1 Rbm6 Hs3st2 Rngtt Prdm9 Arl1 Acss2 Nek8 Tbl2 Mpp3 Hnrnpa3 Noc4l Dedd2 Mrps17 Ier5 H2-D1 Spns1
Gin1 Kcnj5 Mpzl1 Morn5 Fnbp1 B3gat3 Slc30a1 Mrpl37 Eeig1 Ocm Icosl Tcf4 Ap3b1 Cdh8 Patl1 Ttc32 Rcc2 Atosb Baz2a Sap30 Rspo4 Amacr Rac3 Tcof1 Ppp2r5a
Tmem107 Lrrc4c Krtcap2 Fbxo6 Ttc8 Apmap Thoc1 Zswim2 Ap1b1 Ino80c Cast Cpq Frmd6 Ess2 Rnf25 Zfp750 Med22 Greb1l Hras Ripor2 Kifc2 Hs3st3b1 Otud7a Surf6 Zcchc9
Tmem101 Smc6 Lrriq4 Pbx2 Rmdn1 Aunip Slc9a8 Rpl39 Flacc1 Pycard Plpp1 Kcnn3 Zfp407 Rtn3 Trmu Ly96 Dhdh Med7 Cog3 Cmklr1 Ctnna3 Spag8 Gm20662 Adprh Jam3
Slc35a2 Pask Pik3cd Nr2f2 Naprt Scrt1 Commd9 Milr1 Npm1 Galnt6 Casp3 Zfyve16 Evc2 Tomm6 Slc35a4 Aldoa Tgfbr2 Ndufb5 Mag Slc16a6 Gm8113 Rnf146 Slc25a19 Aco1 Sgta
Fam217b Atp2a2 Apbb2 Galr2 Cep43 H2-T22 Axin2 Pigp Zdhhc3 Htatip2 Ogdh Bckdk Lix1 Rnf8 Rbm15b Mak Tprg1l Mettl4 Tmem198 Ergic3 Pdik1l Antxr2 Gtf3c2 Metap1d Stox1
Slc41a1 Tspoap1 Matcap1 Otud3 Uxt Cd2 Map3k8 Zswim5 Hoxa11 Sdc1 Nmb Ube2g2 Hyal2 Sez6 Zar1l Rasa4 Atg9b Arc Hnrnpc Rmnd1 Il18r1 Agbl3 Gna15 Lbp Ranbp9
Etv5 Mterf2 Pak6 Klc4 Pmf1 Sirt4 Dhps Nkx2-4 Or4x6 Slc22a21 Rnf123 Usp21 Or1i2 Naa40 Gm5447 Tifa Tmtc4 Ccnc Eif3j2 Zfp941 Fbxo10 Itpr1 Sgms1 Ugt1a6a Dhx16
Cmas Dennd10 Dnd1 Brd4 Ndufaf4 Bsx Htr4 Zfp764 Nus1 Tpm3-rs7 Lrrc7 Samtor Erlin2 Arhgap31 Osbpl3 H60b Zfp777 Afg2a Cep120 Tubd1 Entrep3 Hip1 Ncbp2 Qars1 Klc2
Qtman Kif15 Acadsb Laptm4a Rab34 Pik3ap1 Psen1 Tcn2 Pdia4 Tlcd2 Ppp2ca Zbtb45 Zmym5 Igfbp2 Kif13a Fam227a Atp6ap1 Cxcr5 Rgs3 Osgepl1 Clock Efnb2 Slc22a23 Tspan9 Gm2237
Txndc16 Glt8d2 Rhbdd1 Fam20b Zyg11b Cdpf1 Pgp Nubpl Pcdhga8 Yju2b Zc3h12a Dph7 Lin52 Zap70 Pitpnb Lrrc4 Adtrp Clgn Tmem268 Rpl15 Irf2bp2 Ehd1 Zcchc7 Sh3yl1 Per3
Sec11c Spag1 Clptm1l F5 Rin3 Ttf1 Top2a Tbxas1 Naf1 Nifk Frat2 Miip Pcdhga2 Akt3 Them7 Apc2 Abraxas2 H4c1 Srxn1 Susd4 Kif9 Telo2 Kifbp Zc3h7a Mcm3ap
Sypl2 Pbx3 Med18 Rtkn Gtf2ird2 Celf2 Rfesd Rnf145 Mims2 Tnfsf12 Naglu Ca3 Msh5 Polm Zdhhc17 Mpo Pole4 Tdrd1 Poc5 Arhgef6 Gorasp2 Siah1b Sidt1 Bok Extl1
Mtif3 Ntmt2 Acad8 Dpp9 Cnga3 Zfand2a Gbp2 Zfp712 Decr2 Lrrc8d Afg3l2 Kcna1 Atosa Hid1 Kcnma1 Hapln2 Clta Pdss1 Nexn Ogg1 3110082J24Rik Gm14393 Fas Cisd3 Chd6
Drosha Hfm1 Btbd7 Snx3 Tet1 Ubxn4 Cox5a Zfp646 Tarbp2 Ciao3 Atp6v0e2 Gm867 Slc38a1 Sephs1 A830005F24Rik Rnf135 Lrfn3 Ctu1 Erc2 Ptchd1as Evi5 Plcg2 Gm43720 Ptprm Usp42
H2ac20 Snx21 Tmem231 Guca1b Samm50 Xpnpep2 Ube2t Atp6v0a1 Anapc2 Slc25a25 Bcl2l15 Ncdn Kcnq2 Zfp951 Arhgap27 Shmt2 Spsb2 Ca2 Pcmt1 Dux Npr2 Slc16a10 Gimap5 Atp7a Ndufs6
Crybg1 Coxfa4l3 P2rx7 Rab9 Khsrp Fxyd6 Yipf2 Ptpn20 Bpnt2 Vgll4 Rad1 Elf2 Pin1 Dna2 Trak2 Pla1a Mfsd2a 2810408A11Rik Abr Adipor2 Aco2 Epha8 Fnip1 Ift43 Zfp28
Rheb Septin1 Pced1b Msx3 Cnbp Cdyl Ube2q2 Ccdc6 Dtymk Spag16 Cmtm3 Gatb Galnt7 Bin3 Tpm2 Stfa1 Thsd7b Abca14 Ykt6 Fxyd5 Dgkz Kctd14 Ccdc85c Nelfa Cdkn2c
Nrip1 Vamp1 Relch Tent5a Zbtb37 Morn4 Selenbp1 Rap2a Ctnna1 Pcnx4 Mfn2 Srrd Meak7 Wdr17 Fibp Sorl1 Lrch1 Hnrnpa1 Mapkbp1 Gm14412 Micu1 Gabra5 Sgsh Ltbp4 Tbcb
Eml4 Mrpl51 Foxi3 Zfp593 Tmem167b Oxsr1 Gtf3c4 Mmd Gkap1 Znrf3 Ston1 Rnf187 Sncb Lars1 C1s1 Bambi Ttc34 Mllt11 Igf2bp2 Rtn4rl2 Nfe2l1 Zbtb40 St3gal5 Fzd2 Ccdc81
Prlhr Trabd2b Flna Abcc10 Nol12 H2-M3 Bri3 Mrpl2 Nol4 Prex2 Ttll13 Rpl21 Il7 Ubl4a Klk10 Zbtb12 Golga7 Tesc Arb2a Katnal2 Lmln Mlx Tigd2 Odad1 Cd200r1l
Ccdc92 Pcdh9 Coro2a Lamc1 Capn2 Dennd2d Epb41 Gadd45gip1 Upf2 Zkscan17 Scpep1 Gnb2 Brinp2 Bnipl Trgv7 Tsg101 Pinx1 Nme6 Cyb5rl Elfn2 Cckbr Pik3ip1 Zfp449 Ehbp1 Rpl37
Ewsr1 Miga2 Stk3 Pate6 Dpp7 Ftsj3 Spint2 Prkg1 Ntng1 2310022A10Rik Ryr1 Zfp318 Commd4 Colq Sft2d2 Mitf Lysmd1 Lsm2 Zfp239 Cnr2 Ccdc30 Ankdd1b Eci3 Tnni2 Spred2
Gabrp Creld2 Katnb1 Gmcl1 Hacd4 E2f5 Cramp1 Polg2 Nog Pik3r1 Deaf1 Zfp114 Iqgap3 Gars1 Mettl16 Phf6 Bcl2l12 Cyp51 Zfp84 Dlgap5 Ppp1r3f Elovl4 Osbpl10 Ndn Dnajc10
Ankrd63 Cnih2 Fam222a Eif5a Niban2 Fam169a Pla2g2c Tgm3 Polr2h Ccdc167 Pfdn5 Dolk Pde11a Zfp936 Socs6 Pgap6 Man2b2 Zfp715 Rsph1 Mcmdc2 Snx25 Krt222 Col1a2 Klf9 Pabpc1
Rbmxl2 Trmt10a Als2cl Rbm44 Acsl3 Fank1 Slc39a7 Mif Rnf170 Tomm7 Qtrt2 Leng8 Mrps23 Cdk13 Dhrs3 Dbp Nodal Fhod1 Chchd1 Acot13 Nom1 Snrnp27 Dgat2 Dmgdh Grem2
Tnfaip1 Dhrs4 Rbmxl1 Eny2 Trub1 Wdr46 Nt5dc3 Fcgr3 Aarsd1 Vav3 Polr3d Kctd11 Cnot12 Cerkl Abca5 Rflnb Tpi1 Tmem39a Nol8 Tbx18 1700010I14Rik Fzd5 Pop7 Ttc23 Zfp438
Habp4 Cops7a Tpt1 Aqp11 Nherf1 Mogat2 Grik2 Map7d3 Tbca Vegfa Ropn1l Pacs1 Cnpy3 Cfap46 Irf2 Rcbtb1 Snrnp48 Mapre2 Itga7 Rhox13 Acox1 Ramp3 Pcbd2 Lilrb4b Fbxo39
Ahnak Itga3 Gm10644 Ldlrap1 Tmem258 Gbp5 Rpl12 Agpat4 Grhl2 Fam98c Amer3 Hmgcr Phxr2 Calm3 5730522E02Rik Hoxa1 Dpy19l2 Ubc Spred1 Alpk1 Chtop Pelo Cracr2a Fbxo7 Gm21411
Dhrs2 Tjp2 Wipi2 Tln1 Ttpa Birc2 Dync1i1 Zfp410 Fance Cfap97 Ggh Taf1b Pex16 Ak8 Slain2 Tmem8b Fam171b Map3k21 Srp68 Tiparp Hsd17b8 Pttg1 Map3k11 Lratd1 Gpam
Crk Inpp4a Dnah11 Ptpn3 Nr1h2 Slc43a3 Zfp819 Synj2 Spmap2 L3hypdh Ncoa5 Zfp345 Dock6 Robo4 Ctsz Chic2 Sema5a Atmin Ankrd52 Fubp1 Cryzl2 Mat2b Ccdc73 Abcf3 Zfp395
Dstn Insyn2a Sack1h Tcaim Vsir Syngr2 Rab12 Atg2b Nr5a1 Dynlt2b Sirpb1b Agtr1b Skic8 Pdha1 Hspa8 Golga1 Dut Gm826 Lactb2 Eef1akmt3 Sp2 Dock3 Zmym1 Sec24c Vip
Zfp113 Cep95 Nbas Trim41 Apoe Ntm Ncan Trbj2-5 Psd Tspan17 Stom Tbc1d16 Ctdspl2 Mknk2 Tgfb3 Rgs9 Grtp1 Acad9 Coq3 Pld2 Mst1r Spata31e2 Tagln3 Mcm3 Cbx8
Vstm5 Arhgef25 Mia2 Cd9 8030474K03Rik Pax5 Tspan12 Rex1bd Fubp3 Thrb Cacnb4 Armh1 Rps4x Mtnd5 AW146154 Tomm5 Ankhd1 Amotl2 Neurod4 Zfp300 Gm6899 Rab10 Tesmin Wdr73 Cnnm2
Eogt Terf2ip Fadd Helq Zfp61 Sox21 Psap Phf11 Napepld Cstdc2 Ppcs Hoxd1 Micall1 Utp14b Polr2i Trim27 Tacc3 Tmem39b Kifc1 Tbc1d19 Rsph4a Ppp3r1 Mrnip Nfatc3 Syndig1l
Trim26 Mtpap Adra1b Rfc3 4930544D05Rik Clec10a Palb2 Nmnat2 Mgarp Ms4a13 Gm10941 Msx1 Vash2 Palm3 Lsm12 Emb Pnrc1 Tfip11 Rmdn3 Zfp760 Kcnq3 Mrpl12 Kcnh5 Cyfip2 Efcab9
Sh3rf1 Fgd6 Ciao2a Dync1li2 Ahcyl1 Nav2 Lrrc56 Ppp2r2d Loxl3 Commd7 Epb41l2 Lrrtm3 Jhy H2bc21 Slco4c1 Kdm5b Mmgt1 BC029722 Nudt19 Nol9 Chtf18 Zmiz1 Dnah7c Iqgap1 Dusp5
Nod2 Ncf4 Rab3gap1 Rfwd3 Rad51 Dynll2 Rgs2 Plcd1 Rbpj Clpx Scarb1 Id4 Wsb1 Myadm Setd5 Gyg1 Cdca2 Spindoc Zfpm1 Cdin1 Prelid2 Ddx55 Dph3 Cdc20 Mark3
Sugp2 Zfp182 Dpcd Lins1 Mtmr2 Disp1 Chrnb1 D17H6S53E Cdc25a H2ac8 Brpf3 Rad51c Zfp985 Mybpc2 Smim19 Dcun1d1 Rbm33 Fam133b Gm14399 1700001O22Rik Mvb12a Pnpla3 Kctd13 Klc1 Optc
Wwp1 Gid8 Mrpl20 Ablim3 Rbm3 Ep300 Ctnna2 Chpf Copg2 Chst5 Usp19 Arel1 Sirt7 Bid Klhl9 H2ac7 Txndc5 Mmab Spout1 Sypl1 Plod2 Tmx1 3300002I08Rik Hs3st3a1 Xpo1
1700056E22Rik Jrk 4930535I16Rik Mmp23 Ubfd1 Syt9 Ttc39b Lrrc61 Dpm2 Peg12 Usp53 Vps54 Pwwp3b Cplane2 Prss48 Creb5 Phldb2 Mea1 Stk38 Eif3m Tm2d2 Rnf24 Usp2 Esyt1 Aar2
Gstt2 Atp5pd Rpl32 Gm3468 Lgals7 Prr15 Cytip Rnf149 Gskip B4galt2 Rbm42 Agpat2 Cnksr2 A2m Dis3 Rasgrp4 Kcnt1 Sec14l1 Ulk3 Rps14 Faap24 Amz1 Inca1 Cebpd Zdhhc8
Slc26a11 Zfp747l1 Hdc Psmb9 Prlr Atg3 Emc1 Stk24 Sirpd Inka2 Tpr Fnta Cdkn2aip Repin1 Nrg1 Spmip7 Psmd13 Ss18 Dcdc2a Zfp981 Lhx2 Lyn Atg14 Sec31a Washc5
Stard13 Tle6 Abi1 Zfp867 Klhl20 Cenpq Hes2 Dhrs1 Trmt2a Hemgn Hmx1 Dcdc2b Stx11 Rpl23a Hgs Arl4a Rgs6 Hpf1 Rab2a Paqr3 Tnrc6b Selenom Mllt10 Sec63 Ube3a
Fut7 Phf10 Mapk8ip2 Pm20d2 Nova1 Piezo2 Gm10778 Gls2 Ndufc2 Vps33b Stambpl1 Fbxw8 Hcn1 Akr1b10 Map7 Lrrc8b Mrps18a Zfp672 Zfp1007 Slc16a1 Trafd1 S100a9 Mrgpra9 Cnnm4 Usb1
Nphp4 Palm Pde8b Id2 Usp20 Ccnk Spata22 Nr3c2 Mrps34 Six5 Selenot Tprn Erbb3 Nrm Slc41a2 Tial1 Nfs1 Washc1 Macir Trappc2 Adss1 B3gnt2 Emc10 Strip1 Lrrn1
Samd9l Mob4 Zfp169 Gm15217 Dip2b Yrdc Lrrc23 Enthd1 Azin2 Sft2d1 Ror2 Emid1 Dyrk1a Pctp Nrn1l Eif4e Ppm1j Acaca Ccdc124 Eea1 Enoph1 Trim34b Zfp595 Ufsp2 C2
Khdrbs3 Zfp341 Nid1 Tm2d1 Dpm3 Hs2st1 Zhx2 Lama4 Snap91 Dusp10 Fam241a H2ac1 Zbtb18 Srgn Gm3336 Rnf130 Vmn1r4 Oat 4930444P10Rik Bmp4 Cd22 Trpc4 Slc37a4 Glul Golm1
Akap11 Grk5 Adcyap1r1 2310033P09Rik Pip4k2c Rpusd3 Mrps33 Fkbpl Tut1 Npy1r Krit1 Myb Brd7 Hsd17b10 Dock1 Arfgef3 Tbc1d7 Ccni Slc15a1 Arsg Arid5a Jak3 Tmem184c Zfand1 Mgat4f
Traip Osbpl7 Ift140 Stam Csdc2 Rpl14 2610021A01Rik Bphl Ak9 Zfand2b Txnrd1 Gm1123 Syne2 Dnai3 Ankrd44 C3ar1 Ciao1 Myh7b Ufm1 Trim24 Rbbp6 Fn3k Arnt2 Ermardl2 Or10al6
Ibtk Shfl Fam47e Nsa2 Ggcx Tgoln1 Rasa3 Cog8 Cul1 Hax1 Gm10271 Mrpl18 Adgrg5 Kmt2b Cops2 Tceal3 Apba2 Atp6v1e1 Anxa1 Slc5a11 Fastkd3 Tns1 Cln6 Lamc3 Ikbke
Rpusd1 Msl2 Lsm3 Gdf6 Setdb2 Atp8b1 Alkbh3 Pkhd1 Pgam5 Ankef1 En2 Nkx2-2 Yipf5 Ofd1 Kiaa0895 Ca8 Ppp1r8 Akt2 Ranbp17 Ywhae Zyx Kif16b Lrch3 Gga2 Ttc21a
Trmt2b Sec61a1 Rnd2 A130057D12Rik B3galt1 Snx27 Hormad1 Rrp7a Cnot11 Eefsec Rbp4 Gins2 Aftph Inava Gosr1 Hdac6 Abt1 Orc3 Noc2l Tex14 Impdh1 Sdf2l1 Rab1a Uqcrh Mt1
